Organism: Bos taurus
Source: Gene Ontology annotations
Aspect: biological process
Evidence codes: ISS sequence or structural similarity

Genes annotated directly (1):
- RIPOR2 (RHO family interacting cell polarization regulator 2): involved in, ISS

GO term: negative regulation of establishment of T cell polarity
Any process that stops, prevents or reduces the frequency, rate or extent of establishment of T cell polarity.
Identifier: GO:1903904
Synonyms: down regulation of establishment of T cell polarity; down regulation of establishment of T lymphocyte polarity; down regulation of establishment of T-cell polarity; down regulation of establishment of T-lymphocyte polarity; down regulation of T cell polarization; down regulation of T lymphocyte polarization
Parent terms: is a negative regulation of T cell activation; is a regulation of establishment of T cell polarity
Regulates: negatively regulates establishment of T cell polarity
